Gene list: Human papillomavirus type 7 early protein (gene: E1)
Species: Homo sapiens
Database: Enrichr library Virus-Host PPI P-HIPSTer 2020
Set type: human proteins that interact, or are predicted to interact, with a virus or viral protein
Resource: http://phipster.org/

Genes (28):
- BRCA1 (BRCA1 DNA repair associated)
- RBL2 (RB transcriptional corepressor like 2)
- CTNNB1 (catenin beta 1)
- TAP2 (transporter 2, ATP binding cassette subfamily B member)
- YWHAE (tyrosine 3-monooxygenase/tryptophan 5-monooxygenase activation protein epsilon)
- VCAM1 (vascular cell adhesion molecule 1)
- UBC (ubiquitin C)
- TK1 (thymidine kinase 1)
- STAT1 (signal transducer and activator of transcription 1)
- SUMO1 (small ubiquitin like modifier 1)
- VCP (valosin containing protein)
- YWHAZ (tyrosine 3-monooxygenase/tryptophan 5-monooxygenase activation protein zeta)
- RAD23B (RAD23 nucleotide excision repair protein B)
- YWHAB (tyrosine 3-monooxygenase/tryptophan 5-monooxygenase activation protein beta)
- YWHAQ (tyrosine 3-monooxygenase/tryptophan 5-monooxygenase activation protein theta)
- NPM1 (nucleophosmin 1)
- RB1 (RB transcriptional corepressor 1)
- STAT3 (signal transducer and activator of transcription 3)
- ELAVL1 (ELAV like RNA binding protein 1)
- APP (amyloid beta precursor protein)
- SRC (SRC proto-oncogene, non-receptor tyrosine kinase)
- GRB2 (growth factor receptor bound protein 2)
- ATM (ATM serine/threonine kinase)
- YWHAH (tyrosine 3-monooxygenase/tryptophan 5-monooxygenase activation protein eta)
- YWHAG (tyrosine 3-monooxygenase/tryptophan 5-monooxygenase activation protein gamma)
- SQSTM1 (sequestosome 1)
- SFN (stratifin)
- FN1 (fibronectin 1)
